Curated Gene Ontology annotations of one organism
Evidence codes: ISS sequence or structural similarity

extracellular region (cellular component, GO:0005576)
- P14403 (Genome polyprotein): located in, ISS

host cell cytoplasm (cellular component, GO:0030430)
- P14403: located in, ISS

host cell endoplasmic reticulum membrane (cellular component, GO:0044167)
- P14403: located in, ISS

host cell nucleus (cellular component, GO:0042025)
- P14403: located in, ISS

virion membrane (cellular component, GO:0055036)
- P14403: located in, ISS

ATP hydrolysis activity (molecular function, GO:0016887)
- P14403: enables, ISS

Organism: Japanese encephalitis virus strain Nakayama
